Gene set: SNU1041
Species: Homo sapiens
Database: Harmonizome dataset CCLE Cell Line Gene Expression Profiles
Description: cell line derived from upper_aerodigestive_tract (Cancer Cell Line Encyclopedia)
Set type: cell line
Association: gene-cell line associations by differential expression of gene across cell lines
Measurement: gene expression by microarray

High expression (195):
PGM2, NKX2-8, MIPOL1, RHOD, C10orf55, FIBCD1, DCUN1D5, LOC100505570, DTD2, PAX9, TSBP1, BIRC2, PDZD9, CDK2AP2, MRPL21, WHAMM, STRN3, DPP3, GH2, YAP1, TOP6BL, CFAP300, CDH26, CTTN, B4GALT4,
EAPP, ZSWIM8, HS3ST6, RFPL2, RELL1, IL33R, NDUFS8, XCL1, C15orf40, IGF1R, TMEM134, ABHD17C, STN1, RPS6KB2, RCE1, OSER1, EGFL6, IL1RN, SYT16, FAM227B, KDM2A, TMEM123, PRSS21, LYLDT1, MMP10,
IQGAP1, OR2W1, SNX6, TM2D3, RBM4, SNX31, AIP, LTBP1, PRORP, SACK1H, OAT, TMEM40, GLUD1, PPA2, GSTP1, BNC1, BPIFA2, RGS22, BPIFB1, ZG16, VILL, SPTSSB, ADRB2, PPDPF, PSG3,
TASP1, SRP54, AKAP13, LOC644135, EPB41L1, LRRC28, CORO1B, ZDHHC24, BAZ1A, MMP13, NPNT, PPP1CA, TP53TG1, PRDX5, BMPR1B, PPP1R3D, PSMG3, SSH3, TTBK2, PLCE1, GALNT18, IGHMBP2, OR8G2P, GLTP, CCNK,
MINK1, TNFSF18, CEP126, G2E3, HEATR5A, TBC1D1, CCS, CCDC38, SCFD1, CHLSN, TMEM256, BRMS1L, LUZP1, FMO6P, SEMA3F, MESD, HECTD1, LHPP, SLC5A7, ZBTB3, OLFML2A, KRT4, KLF3, SPRYD4, PART1,
TGM1, LRRC8A, SCGB1A1, NDUFV1, HIGD1A, PPFIA1, MIR205HG, AMOTL1, POLD4, CIB1, FTH1, HES1, ADH7, CYFIP1, DHRS9, CALHM4, PRKG2, PPP6R3, LPAR6, RASGRF1, INSL4, TMEM61, TMEM154, FOXE1, KRT17,
FGFBP1, HDDC3, ASB7, IL36RN, RYK, CEACAM6, TET2, C6orf132, LTO1, KRT40, BBS1, DLK2, OLR1, NDRG3, BICD2, TRAV12-3, PLEKHA1, KLHL5, RIN2, RFC1, ITCH, AKAP6, MSMB, FMO9P, CNTN1,
CEACAM8, CXCL17, PCDH7, PTGS1, SUN1, GID8, RTP3, STYX, NXT1, LRFN4, CLDN8, VPS4B, SLC16A2, RASSF9, SMIM2-AS1, FGFR2, COL28A1, CCK, CAPN1, PSG1

Low expression (193):
C19orf12, CFAP100, ZNF800, BRD8, UBXN2B, TMEM161B, ANKLE2, GCC1, SNX2, ANKS3, KCTD16, FUS, SLC4A2, GOLPH3L, EP400, DLL3, SLC60A2, NOC4L, SCT, CCNE1, ZNF26, SLC5A11, WFDC13, TRIM40, C20orf181,
TBC1D9B, ULK1, TRAPPC10, PFDN1, OCIAD1, MEX3C, ME2, RIOK2, ZC3HC1, E2F5, FAM13B, TMEM70, RCHY1, ZNF521, SPIN4, UPRT, LOC90834, RAD17, C5orf34, SMARCAD1, ZNF767P, ZNF84, EZH2, CYREN, NDUFB2,
ASPSCR1, LOC93432, H2AZ2, CDK19, XRCC2, CGGBP1, PCDHB9, TBCD, PPWD1, ZNF777, ST7-AS2, USP45, ELMOD3, KMT2A, RBM12B-AS1, AKAP3, PRPF3, BDP1, RBM23, KANSL3, ZNF212, TRIM24, C19orf73, HLA-DPB1, ARHGEF9,
BCORL1, LCORL, LOC100294362, SENP6, LRCH3, ZNF398, SPINK4, HEMK2, CSPP1, LOC100129935, ATAD3B, MKRN7P, AFF4, LONP1, MCOLN1, TRMT1, CHCHD3, ATXN7L2, PPIF, FLRT1, PRRT2, RAD50, SPRY3, FMC1, ZNF675,
SLC25A34, EBLN2, RPUSD4, DIPK1C, PPIP5K2, TENM1, ZFYVE16, PURA, RAB6A, ID2, NLRP5, NDUFA5, CDC23, CEP162, MIR99AHG, CDKL3, ZSCAN32, YTHDF3, MBD1, SLC30A5, SRP19, SLC35A4, PCNT, PCDHGA10, CHEK1,
SFSWAP, MEGF10, SLC26A10P, SLC10A2, MRPS33, AKAP17A, TADA2B, YBEY, POLE, BAIAP3, AMER1, LAT, CTRC, FBXO10, ZNF253, SUPT7L, RECQL5, UBE2D2, SMAD4, CASP8AP2, AGER, MGC27345, GNPDA2, LOC100506790, PAXBP1,
PTPN7, SLC7A4, ATP5ME, SLC22A17, PRM3, TERF1, LOC100506124, GATD3, SUGP2, NPAT, FAM53C, CTBP1, GLYR1, LOC100507534, NEUROG1, DNASE1L2, POC5, MAEA, PRDM12, RBM19, FASTK, NUDT9, ZNF37BP, GABPA, RMC1,
TBC1D24, DIXDC1, ROCK1, ANAPC4, C5orf24, LOC100129917, KIF2A, ETF1, VWA7, HMGN5, KIF2B, SCAMP5, MED22, SKIC3, CUL1, OSTM1-AS1, USP16, RNF4
